# ZNF559 (zinc finger protein 559)

Organism: Homo sapiens
Source: ChEA3 tissue library, retina
Content: genes co-expressed with the factor in samples of this tissue

Co-expressed genes (300):
ZNF558, ZNF397, ZNF528, DPY19L3, ZNF154, ZNF532, ZNF559-ZNF177, MBTD1, RPAIN, NEXMIF, YPEL1, ZNF711, ZNF781, ARK2C, LUC7L3, ASXL3, ZMAT1, ZNF551, ZNF606, ZNF135, LUC7L, TCP11X2, ZNF738, THOC1, PARP6,
RRN3P1, TTLL9, CDH20, DDX17, ZIC3, SLC7A3, RBM5, NXF2B, ZNF266, ZIK1, ZNF417, MUM1, ZNF776, ADAMTS18, ZNF439, CARD8, PCDH19, NOL4, RIBC2, RP5-981L23.2, ZNF833P, DNMT3B, CTC-325H20.7, ZNF43, RAB11FIP1P1,
ZNF133, SMAD4, GOLGA6L9, ARMCX4, IPO5P1, PAXBP1, MED28, MAGEE2, POGZ, ZNF594, MSL1, RP11-437B10.1, ULK2, SMARCE1, CECR2, ZNF627, MTMR4, ZKSCAN2, DET1, MEX3A, VASH2, SRSF5, ZNF334, ZNF207, GPR173,
NXF4, MSI2, WDR19, HUNK, GABPB1, ZNF300, ZNF737, CEP95, CLK1, BNIP3P9, L3MBTL1, WASH5P, ARGLU1, PIK3C3, NCBP3, PREX1, TMTC2, PCDH11X, C2CD5, LRRTM2, OLIG2, KIAA0408, TIA1, ZNF211, DMTF1,
HNRNPA1, ZNF662, USP43, SETD6, ZNF69, GTF2IP1, NUDT11, CENPV, OSGEP, GDPD2, ZNF84, TTC3, WSB1, PNISR, NES, SPIN3, RBM4B, ZNF708, DACH2, KLHL7, MYEF2, LRRC37B, LGI4, NBPF12, TEKT1,
ZNF248, ZNF521, TM2D3, TEX14BP, ZNF224, PTPRD, TCF12, ZNF682, RHBDL3, POLI, ZNF117, SMIM17, ZNF649, TMSB15A, ZNF140, INTS6L, ZNF785, UHRF2, TMTC4, VSTM2B, FAR2P2, BACH2, NINL, TP53BP1, ATAT1,
CBLN2, CTD-2027I19.2, TTC14, SHD, LRRN3, CTD-2542C24.3, TRIM67, PEG3, MTCL2, SEMA6A, NCAN, STMN1, PDE7A, TMEM121B, CTPS2, MOB3B, RBM25, PTPRZ1, CDK5RAP3, ZCCHC18, ZSCAN2, ZNF253, SOX2, ABCD4, SLC4A8,
ZNF22, ZNF337, ZNF286A, NKD1, MTERF2, PTPRO, SECISBP2, IQCN, SRSF6, PCYT1B, SORCS1, LRRC28, NCAM1, PAK3, HNRNPDL, PNN, WDR48, MSANTD2, KIAA0753, SENP7, PPM1D, ZNF83, ZNF763, CCP110, RP3-389A20.5,
NNAT, SFPQ, INSM1, DRP2, FNBP1L, VANGL2, H3-3A, RTL5, DTX4, PLPPR1, TARDBP, NWD2, ARPIN, LRRC74BNL, ZNF254, RIMKLB, FAM227A, KLHL14, SRSF11, UBXN7, RBM17, HNRNPA2B1, ZNF605, RBMX, SEZ6L,
ANKRD10, LMBR1L, HNRNPA3, SUGP2, MAGEA8, OGT, MYO15B, AIF1L, MKS1, MAB21L1, SLC25A27, ZSWIM5, DLG3, ZNF610, METTL3, NSG2, AC006115.6, STX16-NPEPL1, CBFA2T2, ZFP30, DDX39B, SRRM4, PAFAH1B1, ZSCAN9, TRA2A,
NOVA2, ERV3-1, ZNF20, NPIPA1, ZNF443, RBM39, NAIP, GTF2IRD2B, CHRNB4, PHC1, SETD4, SEPTIN3, PAK5, H2BW2, RALGAPA2, DACH1, NHS, RNPC3, CCDC14, STARD9, RNF144A, OGA, EPC1, CHRNA7, ABAT,
OFD1, MTERF4, GTF2IP4, STAG3, RP13-346H10.2, TRIM24, ZNF112, NREP, ZDHHC8BP, KIDINS220, CUX2, AC006116.22, HNRNPH1, RPS3A, CELF2, ANAPC4, FBN3, NASP, ZNF8, NKTR, HMGN2P15, RBM6, GRIA2, CXXC4, GSTA4
